GO term: regulation of Rab protein signal transduction
Species: Aspergillus nidulans FGSC A4
Database: Gene Ontology annotations
Description: Any process that modulates the frequency, rate or extent of Rab protein signal transduction.
Identifier: GO:0032483
Parent terms: is a regulation of small GTPase mediated signal transduction
Regulates: regulates Rab protein signal transduction
Aspect: biological process
Evidence codes: IBA biological aspect of ancestor

Genes annotated directly (2):
- ANIA_00575 (DENN (AEX-3) domain protein): involved in, IBA
- ANIA_04349 (dDENN domain protein): involved in, IBA
